Gene set: abnormality of oral frenula
Species: Homo sapiens
Database: Harmonizome dataset HPO Gene-Disease Associations
Description: An abnormality of the lingual frenulum, that is of the small fold of mucous membrane that attaches the tongue to the floor of the mouth, or the presence of accessory frenula in the oral cavity. (Human Phenotype Ontology, HP_0000190)
Link: http://compbio.charite.de/hpoweb/showterm?id=HP:0000190
Set type: phenotype
Association: gene-phenotype associations by mapping disease genes to disease phenotypes
Measurement: association by data aggregation

Genes (14):
MAPK1, BPNT2, TBX22, FAM111A, COL7A1, FERMT1, ROR2, BCR, TCTN3, B3GLCT, CD96, CRKL, FLNA, MMP1
